15705792-Table1
Homo sapiens, Harmonizome dataset GeneSigDB Published Gene Signatures

Study: PMID:15705792
Link: http://genesigdb.org/genesigdb/signaturedetail.jsp?signatureId=15705792-Table1
Set type: PubMedID
Association: gene-PubMedID associations by PubMedID of publication reporting gene signature
Measurement: association by data aggregation

Genes (19):
- CD69 (CD69 molecule)
- TRAF4 (TNF receptor associated factor 4)
- TP53 (tumor protein p53)
- DDB2 (damage specific DNA binding protein 2)
- NDUFC1 (NADH:ubiquinone oxidoreductase subunit C1)
- BAX (BCL2 associated X, apoptosis regulator)
- CDKN1A (cyclin dependent kinase inhibitor 1A)
- SGK1 (serum/glucocorticoid regulated kinase 1)
- BIK (BCL2 interacting killer)
- VLDLR (very low density lipoprotein receptor)
- FDXR (ferredoxin reductase)
- EGR1 (early growth response 1)
- TRIB3 (tribbles pseudokinase 3)
- GADD45A (growth arrest and DNA damage inducible alpha)
- NFKBIA (NFKB inhibitor alpha)
- SESN1 (sestrin 1)
- CEBPB (CCAAT enhancer binding protein beta)
- ATF3 (activating transcription factor 3)
- IER3 (immediate early response 3)
